# Neutral Lipid Storage Disease with Myopathy

Organism: Rattus norvegicus
Source: Rat Genome Database disease ontology annotations
Evidence codes: ISO sequence orthology

Genes annotated directly (1):
- Pnpla2 (patatin like domain 2, triacylglycerol lipase): ISO from CTD; ISO from OMIM; ISO from ClinVar PMID:16199547

Identifier: DOID:9004438
Synonyms: neutral lipid storage disease without ichthyosis; NLSDM
Parent terms: is a Chanarin-Dorfman syndrome; is a myopathy
